Organism: Homo sapiens
Source: Biocyc, Enrichment Map gene sets

Genes (7):
- AFMID (arylformamidase)
- HAAO (3-hydroxyanthranilate 3,4-dioxygenase)
- IDO1 (indoleamine 2,3-dioxygenase 1)
- IDO2 (indoleamine 2,3-dioxygenase 2)
- KMO (kynurenine 3-monooxygenase)
- KYNU (kynureninase)
- TDO2 (tryptophan 2,3-dioxygenase)

Pathway: L-tryptophan degradation to 2-amino-3-carboxymuconate semialdehyde
Identifier: PWY-5651
